microRNA set: positive regulation of telomere maintenance via telomere lengthening
Species: Homo sapiens
Database: miEAA, miRPathDB GO Biological process mature

microRNAs (6):
- hsa-miR-101-3p
- hsa-miR-148a-3p
- hsa-miR-221-3p
- hsa-miR-550a-3p
- hsa-miR-615-3p
- hsa-miR-668-3p
